Organism: Caenorhabditis elegans
Source: Alliance of Genome Resources disease annotations
Evidence codes: IEA electronic annotation

Associated genes (1):
- rpom-1 (DNA-directed RNA polymerase): implicated via orthology, IEA based on POLRMT (Hsa)

Disease: combined oxidative phosphorylation deficiency 55
A combined oxidative phosphorylation deficiency that has material basis in homozygous, compound heterozygous, or heterozygous mutation in the POLRMT gene on chromosome 19p13.
Identifier: DOID:0070428
Synonyms: COXPD55; POLRMT-RELATED CONDITION
Parent terms: is a autosomal genetic disease; is a combined oxidative phosphorylation deficiency
